Gene set: genitalia development (GO:0048806)
Species: Caenorhabditis elegans
Database: WormEnrichr library GO Biological Process AutoRIF
Set type: genes linked to the term through PubMed papers that mention both

Genes (124):
aak-2, acr-16, acs-4, atg-16.2, atz-1, C28F5.4, cacn-1, cash-1, cdc-25.3, cdc-25.4, cdk-1, cdk-4, ced-3, cep-1, cgh-1, chin-1, clec-60, cnnm-5, col-121, cps-6, cye-1, daf-12, daf-16, daf-18, daf-2,
daf-7, dod-24, dpff-1, dpy-17, dpy-31, drh-3, egl-1, egl-43, ego-1, ekl-1, elt-7, F15E6.3, farl-11, fbf-2, fbl-1, fem-1, gck-1, glb-12, gld-1, gld-2, glh-1, glp-4, gly-12, gly-13, gly-14,
gpdh-2, hlh-25, hpl-1, hrde-1, hsf-1, hus-1, ife-1, ife-5, jmjd-1.2, kin-18, klp-15, klp-16, klp-18, ksr-2, lag-2, let-2, let-23, let-607, let-653, lig-4, lin-12, lin-3, lin-39, lin-40, lin-41,
mai-1, mai-2, meg-1, mes-4, mig-17, mig-18, mpk-1, mrpl-36, mys-1, nhr-25, nhr-67, nmy-1, nmy-2, nos-1, nos-2, oma-1, oma-2, pash-1, pcn-1, pgl-1, pgl-3, pha-4, pkc-3, puf-8, rab-7,
rho-1, rnp-3, rol-6, sepa-1, set-17, sir-2.1, skn-1, spd-1, spn-4, spr-1, sqst-1, sqt-3, swsn-4, sygl-1, tiar-1, unc-29, unc-38, unc-63, vab-1, vit-6, vpr-1, wago-4, wee-1.3, xnd-1
